Organism: Homo sapiens
Source: DisGeNET, all sources
Class: Disease or Syndrome

Score 0.1 to 0.3 (5):
- BTD (biotinidase)
- GATA1 (GATA binding protein 1)
- HLCS (holocarboxylase synthetase)
- PLG (plasminogen)
- UROS (uroporphyrinogen III synthase)

Score below 0.1, mostly text-mined (11):
ACTB, ABCC6, MS4A2, FOXC1, IFNB1, IFNG, GNE, PAK3, THBS1, PLD3, PHF11

Disease: Keratoconjunctivitis
UMLS: C0022573
